Organism: Candida parapsilosis CDC317
Source: Gene Ontology annotations
Aspect: molecular function
Evidence codes: IEA electronic annotation

Genes annotated directly (1):
- CPAR2_803770 (trans-hexaprenyltranstransferase): contributes to, IEA

GO term: ditrans,polycis-undecaprenyl-diphosphate synthase [(2E,6E)-farnesyl-diphosphate specific] activity
Catalysis of the reaction: (2E,6E)-farnesyl diphosphate + 8 isopentenyl diphosphate = di-trans,octa-cis-undecaprenyl diphosphate + 8 diphosphate.
Identifier: GO:0008834
Synonyms: di-trans,poly-cis-decaprenylcistransferase activity; di-trans,poly-cis-undecaprenyl-diphosphate synthase activity; undecaprenyl diphosphate synthase activity
Parent terms: is a ditrans,polycis-polyprenyl diphosphate synthase [(2E,6E)-farnesyl diphosphate specific] activity
